erythropoietin-mediated signaling pathway
Bos taurus, Gene Ontology annotations

The series of molecular signals initiated by erythropoietin (EPO) binding to the erythropoietin receptor (EPO-R) on the surface of a target cell, and ending with the regulation of a downstream cellular process, e.g. transcription.

Identifier: GO:0038162
Synonyms: EPO-R signaling pathway; erythropoietin receptor signaling pathway
Parent terms: is a cytokine-mediated signaling pathway; part of cellular response to erythropoietin
Aspect: biological process
Evidence codes: IBA biological aspect of ancestor; IEA electronic annotation; ISS sequence or structural similarity

Genes annotated directly (6):
- EPO (erythropoietin): involved in, ISS; IBA; IEA
- EPOR (erythropoietin receptor): involved in, IBA; IEA
- JAK2 (Janus kinase 2): involved in, IEA
- KIT (KIT proto-oncogene, receptor tyrosine kinase): involved in, ISS
- RHEX (regulator of hemoglobinization and erythroid cell expansion): involved in, IEA
- STAT5B (signal transducer and activator of transcription 5B): involved in, IEA
